# SYK (spleen associated tyrosine kinase)

Organism: Homo sapiens
Source: KEA3, PhosphoNetworks.rawKSI library
Content: substrates found on protein microarrays (PhosphoNetworks)

Substrates (181):
ABI2 ACAP2 AIRIM AK2 ANKRD1 ARAP1 ARID3A ASAP2 ASCC1 ASPSCR1 BCL3 C19orf25 CAMK2A CAMKK1 CARHSP1 CC2D1A CCDC97 CD99L2 CHGB CKM CLK2 CRIP2 CSDC2 CSDE1 CSNK1G2
CSRP1 CSRP3 CSTF2T CTTN DDX39A DRAM1 EIF4A2 EIF4A3 EIF4B EIF4H ETF1 ETS1 ETV7 EXOSC1 EXOSC3 EXOSC7 EZH1 FAM110D FGR FHL2 FOXN3 GADD45A GATA3 GPATCH3 GPBP1L1
GTF2H5 GTF3C3 HAGH HIRIP3 HLCS HNRNPK HOXA11 HSPA2 IL17B IRF3 JAZF1 KCNIP1 KHDC4 KHDRBS2 KLF4 LARP7 LAS1L LIG1 LINC00471 LRRFIP1 LZTFL1 MAGEB1 MAGEB6 MAPK12 MATR3
MBNL3 MCM2 MDM2 MDM4 MED28 MEIS2 MEOX1 MLX MRPL10 MT-CO1 MTA1 MXD1 MYRF NAP1L1 NAP1L5 NCBP2 NEUROD1 NFYB NIPBL NOC2L NRIP2 NRIP3 NUP35 OLIG3 OTUD7B
PHKG2 PIR POLR1D POLR3D POP7 POU3F2 POU6F1 PPIE PPP1R13L PPP1R8 PQBP1 PRDM10 PRIM2 PRKAR1A PRMT6 PRPF8 PSMA6 PSMC3 PSPC1 R3HDM2 RBBP5 RBBP8 RBM17 RBM19 RBM46
RNF114 RPA1 RPP14 RPS6KA2 RUVBL2 RXRA SARS1 SART3 SLC4A1AP SMPX SNRNP70 SNUPN SOX10 SOX5 SRA1 SRRM3 SRSF1 SRXN1 SSBP4 SSX2 SSX3 SSX4 TAF7 TBC1D10B TDP2
TERF2IP THOC1 TRIM24 TRIM28 TRIP10 TRIR TSC22D4 TTF2 U2AF1 UBE2A UBE2E2 UBE2K UBXN1 WDTC1 WWP1 XPA XRCC1 XRCC4 ZBTB12 ZBTB4 ZC3H7A ZCCHC8 ZHX1 ZNF280D ZNF396
ZNF428 ZNF614 ZNF765 ZNF784 ZNF830 ZYX
